Organism: Xenopus laevis
Source: Gene Ontology annotations
Aspect: molecular function
Evidence codes: IEA electronic annotation; ISS sequence or structural similarity

Genes annotated directly (1):
- smpd4.L: enables, IEA; ISS

Genes annotated directly: enables, IEA (5):
smpd1.L, smpd3.L, smpd3.S, smpd5l.S, smpdl3a.L

GO term: sphingomyelin phosphodiesterase activity
Catalysis of the reaction: H2O + sphingomyelin = ceramide + choline phosphate + H+.
Identifier: GO:0004767
Synonyms: sphingomyelinase activity
Parent terms: is a phosphoric diester hydrolase activity; is a sphingophospholipase activity
Child terms with annotated genes: sphingomyelin phosphodiesterase D activity (1)
